Organism: Drosophila melanogaster
Source: FlyBase gene groups

Members (6):
- MAGE (MAGE)
- Nse1 (Non-SMC element 1)
- Nse4 (Non-SMC element 4)
- qjt (quijote)
- SMC5 (Structural maintenance of chromosomes 5)
- SMC6 (Structural maintenance of chromosomes 6)

Gene group: Smc5/6 complex - qjt variant (SMC5-6-T)
Identifier: FBgg0000060
Parent terms: subgroup of Smc complexes (SMC-C)
